Set: Amyotrophic Lateral Sclerosis
Species: Homo sapiens
Database: Enrichr library PhenGenI Association 2021
Set type: genes mapped to variants associated with a trait
Resource: https://www.ncbi.nlm.nih.gov/gap/phegeni

Genes (318):
MIR548AV, MIR26B, LINC01085, POF1B, ARMC3, RPL9P23, EEF1A1P22, EPB41L3, FMN2, FHDC1, RPS24P7, TAB3, HYCC1, PTPRF, HSPA8P8, ALG3P1, TCEA1, TXNL1P1, ETFBKMT, MSNP1, SQLE, SCN7A, B4GALT6, AK4P3, ATP6AP2,
PER3P1, RBFOX1, MPZL1, MAPRE1P1, RNA5SP28, RPA4, MIR8079, HSP90AA4P, ATF1P1, TUSC1, TAFA5, LRRTM1, LAMA3, IZUMO3, KIFAP3, MRPS36P3, ABO, KCNIP4, GRIN2A, RNA5SP499, NT5C1A, RD3, MIR129-1, NLGN4X, HSPA8P20,
CYP1B1-AS1, KRT18P55, LINC00906, SATL1, CENPV, CYCSP20, LINC01019, RPL7AP44, RPL12P10, WDR93, HMGN2P24, RPL18P1, RNF144A, RBMS2, ZFP36L2, RPL6P29, KALRN, TNFSF13B, TNFSF11, OTOA, LOC401478, NRXN3, HNRNPA1P27, RPS27P4, GRIK2,
SLC1A7, POMP, KCNS3, MECOM, SYTL5, SSU72P1, RPL24P9, VIL1, IFRD1, ELF5, ADAMTS16, DDX6P2, LOC102724534, SLC39A11, LINC01533, SSPOP, QTRT1P1, HS3ST3A1, KDM4A, TANK, POLR1F, ARAP2, INTS4, LINC00290, NPEPPS,
C4orf36, MORN2, FBXO15, SLEAR, MTND1P24, LAMA2, STK36, TRP-GGG1-1, CWF19L2, SNRPFP3, LINC00693, NOX4, LINC00943, SHROOM3, MIR1297, INHBB, RPL23AP16, ATXN1, HAS2-AS1, RPS29P10, C9orf72, HSPE1P20, ZNF746, RNF14, RTN3P1,
NPBWR1, PEX11A, LINC00458, TSKU, GRIN2B, IL1RAPL2, OR2BH1P, CDC5L, CLCP2, DISC1, TRC-GCA16-1, EFEMP1, FAM216B, RNF6, DACT1, C2CD4B, RPL12P11, RNASEH2B-AS1, CASC16, PDE4B, CNOT2, GNAL, NPS, SRGAP2, LOC102724001,
LOC101928445, PPY2P, RDH14, BANK1, RASGRF1, MIR125B2, MIPEPP2, KIRREL3-AS3, ADAMTS14, RUFY1, GUCY2EP, TBL1X, RALB, SUSD1, LINC01152, KIAA0586, CALM2P1, TFAP2D, SEPTIN9, ARHGEF2, RPL23AP54, RPL9P5, MCPH1, CTDP1, EI24P5,
RPS23P4, LCN1P1, FERD3L, PKHD1, CMC1, HCFC2P1, MIR4472-1, RPL30P9, ZIK1P1, KIAA0513, LOC101927998, SRSF1P1, KRT18P16, CNTN5, TMEM215, RNA5SP347, CASC17, ZNF385B, IMPDH1P2, IFNK, MIR6720, EOMES, NAP1L3, CPNE4, DMD,
ASS1P13, SAR1AP4, LOC101928128, MIR205, RPL7P55, ELF2P2, NR5A2, TSNAX-DISC1, HMGB1P29, IRX1, LINC00648, CCDC192, PDE10A, BCAS1, CDCA7, MIR1302-7, NCAM2, UNC13A, CLNK, CDC42, LYZL2, FLJ16171, ABTB3, RPL5P7, GXYLT1,
HNRNPA1P26, KCNMA1, ZBTB40, MIR629, STAG2, GNPDA1, WDR72, SHB, H2AP, MIR4510, LIPC, ANKS1B, LOC101928694, MTND2P31, RPL5P19, SPTB, HSPA8P12, DPP6, CHAMP1, PDZD2, SLCO4A1, ST3GAL3, MIR4785, TPI1P2, MIR593,
KLF3, NME9, RNPS1P1, PNPT1, ARSG, PCSK5, LOC101929154, RPL39P10, FTHL17, GUCD1, COX6CP4, SLC25A1P5, GVINP1, RAD23B, XIRP2, MTND4P25, AKAP13, SUSD2, NPM1P47, PBDC1, CD1E, PTPRT, ZNF407, HNRNPA1P32, THUMPD3,
HNRNPRP2, RNA5SP158, CUBN, CAMK1G, CHD9, ZFP64, DEFB112, WASHC5, MYLIP, TRI-TAT2-1, DLGAP1, ZNF407-AS1, UACA, RPL7P40, KCNG2, CDH10, GVINP2, ASS1P12, SERP2, SLC18A1, CPT2P1, EIF4A1P7, NEK4P1, NKRF, PGAM1P4,
PSMC1P8, FOLH1B, ETS1, ZNF706, RPL13AP25, PPP3CA-DT, ZNF711, INSYN2A, HNRNPKP3, TIAM1, MIR4418, LOC90768, CYCSP40, ITPR2, RNA5SP472, AGBL4, CNTN4, SIPA1L2
